SIK1 (Homo sapiens): relations recorded in curated interaction databases

SIK1 interacts with ANXA8 (BioGRID) [PMID 33961781]; APOBEC3A (BioGRID) [PMID 33961781]; APPBP2 (BioGRID) [PMID 27592030]; ATP5PO (IntAct/BioGRID) [PMID 32707033]; CANX (IntAct/BioGRID) [PMID 32707033]; CD247 (IntAct) [PMID 24502978]; CLTB (IntAct/BioGRID) [PMID 32707033]; CRTC2 (IntAct/HPRD) [PMID 16306228]; DCAF7 (IntAct/BioGRID) [PMID 32707033]; DSG3 (BioGRID) [PMID 33961781]; EEF1A1 (BioGRID) [PMID 27592030]; ELAVL1 (BioGRID) [PMID 19322201]; EXOSC2 (IntAct/BioGRID) [PMID 32707033]; FBXO22 (BioGRID) [PMID 27592030]; GINS2 (IntAct/BioGRID) [PMID 28514442, 33961781]; GINS4 (IntAct/BioGRID) [PMID 27592030, 28514442, 32296183, 32707033, 33961781]; GLUL (BioGRID) [PMID 33961781]; H2AC11 (BioGRID) [PMID 33961781]; H2AC13 (BioGRID) [PMID 33961781]; H2AC15 (BioGRID) [PMID 33961781]; H2AC16 (BioGRID) [PMID 33961781]; H2AC17 (BioGRID) [PMID 33961781]; H2BC21 (BioGRID) [PMID 27592030]; HDAC5 (BioGRID) [PMID 23256157]; HNRNPH1 (BioGRID) [PMID 26760575].
SIK1 interacts with HSPA1A (HPRD) [PMID 16306228]; HSPA1B (HPRD) [PMID 16306228]; IL36G (BioGRID) [PMID 33961781]; KIF20A (BioGRID) [PMID 31586073]; KLK10 (BioGRID) [PMID 33961781]; LHX8 (BioGRID) [PMID 32296183]; LONP1 (IntAct/BioGRID) [PMID 32707033]; MAP3K7 (BioGRID) [PMID 24061540]; MAPT (BioGRID) [PMID 21985311]; MARK3 (HPRD) [PMID 16306228]; MCM2 (BioGRID) [PMID 27592030]; MESD (BioGRID) [PMID 32296183]; MX1 (BioGRID) [PMID 33961781]; NCKAP1 (IntAct/BioGRID) [PMID 32707033]; NMNAT1 (IntAct/BioGRID) [PMID 21988832]; PITX1 (BioGRID) [PMID 32296183]; PPP2R1A (BioGRID) [PMID 36736316]; PRKAA1 (BioGRID) [PMID 16306228]; PRKACA (BioGRID) [PMID 23256157]; PRTFDC1 (BioGRID) [PMID 32296183]; RNF2 (BioGRID) [PMID 27911266]; RPA1 (BioGRID) [PMID 27592030]; RPL3 (IntAct/BioGRID) [PMID 21988832]; RRS1 (IntAct/BioGRID) [PMID 32707033]; S100A2 (BioGRID) [PMID 33961781].
SIK1 interacts with SERPINB2 (BioGRID) [PMID 33961781]; SFN (IntAct) [PMID 36931259]; SIK2 (IntAct/BioGRID) [PMID 28514442, 33961781]; SIK3 (IntAct/BioGRID/HPRD) [PMID 16306228, 28514442, 33961781]; SIN3A (IntAct/BioGRID) [PMID 32707033]; STK11 (BioGRID/HPRD) [PMID 16306228, 16396636]; SUPT5H (IntAct/BioGRID) [PMID 21988832]; TAB2 (BioGRID) [PMID 24061540]; TIMM10 (BioGRID) [PMID 32296183]; UBE2E1 (IntAct/BioGRID) [PMID 28514442]; VAPA (IntAct/BioGRID/HPRD) [PMID 9920726, 32707033]; VIM (BioGRID) [PMID 33961781]; VIRMA (BioGRID) [PMID 29507755]; XPO1 (BioGRID) [PMID 26673895]; YWHAB (IntAct/BioGRID) [PMID 32707033]; YWHAE (IntAct/BioGRID/HPRD) [PMID 16306228, 32707033, 36931259]; YWHAG (IntAct/BioGRID) [PMID 32707033]; YWHAH (IntAct/BioGRID) [PMID 32707033]; YWHAQ (IntAct/BioGRID) [PMID 32707033, 36736316]; YWHAZ (IntAct/BioGRID/HPRD) [PMID 16306228, 32707033].